Gene list: PMC6484770-41388 2018 602 MOESM3 ESM.xls-down Up h-PCa Vs l-PCa-Unnamed 7
Species: Homo sapiens
Database: Enrichr library Rummagene signatures
Study: PMC6484770
Set type: gene sets mined from supplementary tables of open-access papers
Resource: https://rummagene.com/

Labelled up (1618):
GNG5B, EFEMP2, DOP1B, SEPTIN10, IFITM3, DCAKD, H4C1, PDZD7, CSPP1, CSNK1G1, SESN2, PDE8A, SCAPER, TMEM138, SFXN5, HOOK3, CCT8, PSD3, PALS1, FOXJ3, ACACB, HSPG2, FAM13B, EPHX2, UBE2R2,
PRSS57, RUSC2, ANKIB1, NRXN1, ZNF274, IRF2, TEAD1, UBE3A, PGLS, NELL2, FUT8, RSF1, NCR1, RSRP1, BCL11B, KLF17, PTDSS1, EIF2S2, POLA1, EXTL3, PTPN9, MEIS3, FOXK2, GPR180, SLX4IP,
HNRNPCL4, ILKAP, SLC4A7, INPPL1, KRT6B, GABPB1, OBSCN, MSRB2, MCOLN2, GUCY1A2, CERT1, ZNF474, SMURF2, ZBTB49, VWCE, ATP8B4, FCHO2, FHIP1B, NLGN4Y, ADAMTS12, ZDHHC4, HACD1, FIG4, WDPCP, DNAJC5,
PPP5C, TRA2B, STK35, SLC25A16, H4C4, AK2, PLCL2, ROBO2, HMGCS1, NIPA1, SFMBT2, SUSD1, FBXO24, BCR, STX6, UBE2H, SETBP1, PDSS1, USP36, NDUFB10, B2M, GTF3C1, SKI, TMEM91, ESRP1,
TRERF1, ECE1, PGAP1, RPTOR, PANK3, CLPX, CCT2, MUC16, PMS2, SREBF2, PIAS2, BACH2, USP50, PRKD3, TRAM2, NUFIP2, CFLAR, PAPPA, ARFGEF2, COX5A, PCMTD1, CHCHD10, EZH2, ZNF880, SIN3A,
FLNB, FOXO1, H4C16, AARS1, STK39, FBXO9, AKR1E2, INPP4B, ZC3H7A, OSBPL9, TUT7, ACSL4, FCHSD2, MYL9, CECR2, TBC1D4, GTF2IRD2B, PXYLP1, PRKCI, SNAP47, LRP6, HMGA2, MYCBP2, USP4, YEATS2,
YLPM1, PKP1, EXOC6B, ATP2A2, ZNF423, MID2, SLC39A8, TMED2, KANK1, UBE3B, FAM185A, CSF3R, DIAPH3, MBTD1, NUP153, UBE2Q2, ILF2, ZCRB1, PIK3C3, KCNMA1, USP31, PPM1B, ACVRL1, SGPP2, MTO1,
HS3ST3A1, UBQLN1, GK5, AGPAT3, PTPRS, ECSIT, TUBB6, RPS14, TIMMDC1, DNAJB6, MGAT5, UBA7, GPHRB, DCAF1, VPS13C, RSPRY1, CRLS1, ATP9B, CTPS2, RNGTT, UBXN6, CLMP, CCDC125, SERINC1, FBLIM1,
EIF6, VRK1, SPPL2B, DOCK4, PABPC3, SLC25A24, RAB28, PKP4, PFN1, TPCN1, SRGAP1, SLC44A1, CCZ1B, SCRIB, PHC3, ZNF367, MDGA1, ENPP1, KRT6C, SOAT1, HYCC2, SLTM, POLR3C, IL15RA, LAMP1,
PRKAR1B, GAB1, GFM2, GLT1D1, NEURL4, TAOK3, SEMA4B, ESYT2, SAFB2, CDC45, CSNK1E, OXNAD1, MED13L, KIF1B, AP2M1, DCAF17, ANO2, RHBDD1, DOHH, USP39, DNAJA2, DPY19L1, KDM4C, TEP1, STARD10,
RAB11FIP5, ZFR, HSPA9, ASH1L, PRKCB, SPATS2L, PGAP3, S100A6, POLI, MAP2K4, MAP3K5, DERL1, TRIT1, BCLAF1, POLR2J, TMTC4, SCART1, PDE4D, GARRE1, KNOP1, NINL, PMM2, AXIN1, MARK4, CDHR3,
LYL1, BRPF3, KIF2A, TTLL1, PHACTR4, GABRB3, RBM39, IL4R, SPIDR, ZWILCH, XPO6, ZNF652, MFN2, PRR16, MVK, MED1, PRRC2B, PSME3, SPECC1L, FAM228B, PGS1, UGGT1, CACNA1A, VCP, SLC30A6,
NTNG1, POLR2J2, PEDS1, INO80, SMAD7, RABGAP1L, IRAG2, AMOTL1, ACOT7, PTPN12, SSH1, HOMER2, SNRPN, TXNDC11, IFITM2, KLHL2, ACP6, GGT7, FIS1, ZCCHC4, RNF13, TMX1, CACNA2D3, PHRF1, FXN,
CD2AP, PDK1, SDHC, BTBD10, SLIT3, TRMT2B, H4C5, SUGP2, ACTR1A, KLHDC2, BRAF, SPIN1, SERINC2, ZNF362, ZC3HC1, SEC11A, TTC13, UBE2I, KLHL20, ICAM1, SLC39A6, TFPI, RBCK1, ZFP57, ENGASE,
PDS5A, TTC39C, FBXL17, DYNC1LI1, SND1, MIMS1, ACAD10, SOX6, RREB1, TRIM62, GAS2, VPS39, MNDA, PRIMPOL, CNOT1, EYA1, XPO1, TCF7L2, USP44, XPR1, WDR48, RANGAP1, SLC38A10, CNTROB, CHD3,
TASOR, PAPOLA, RNF217, MYO19, SLC12A9, RFX3, IKBKB, ARPC2, CST3, THBS1, PIK3C2B, TXN2, AHCY, SYMPK, TNFRSF21, TRAF6, TSEN2, NSMCE4A, PDXDC2P, PLOD2, MGA, ADAMTS6, MAP3K11, RBM4, DCAF6,
S100A2, FAM193B, ANXA6, CSMD2, ZDHHC20, ITGB7, ARL13B, HSPD1, SHROOM4, FAT3, SERAC1, RDH11, PRDM2, PANX2, STAT2, MDM2, KAZN, DENND1B, HSDL2, FERMT2, TUBA1C, HUWE1, ZFAT, MLX, AP3S2,
DDX55, RPL8, POC1B, ACTR6, SLC22A23, ARL8B, NUP98, LRRC37A, PSEN2, USP8, MAOA, POLR2A, ARHGAP26, KRT6A, SPATS2, CHPT1, POM121, H4C3, CHD7, FIP1L1, SMAD2, HBS1L, EDA2R, IGF2BP3, SFI1,
JARID2, HIP1, ASXL1, AGTPBP1, RNF19B, RBM26, DRC4, AP2A2, NOP53, PDXDC1, APBB2, ARID4A, CTNNBIP1, UBE2O, SMARCC2, PLXND1, LRBA, BICD2, HSPB6, PSEN1, NRIP1, KRT7, ACSS3, PIGB, TAF4B,
SIRT7, ZMYND8, IQGAP1, NPEPPS, INTS2, KATNAL1, BRWD1, ZXDC, NLGN4X, PHIP, RALB, CDC50A, ACVR1B, MCC, CREBBP, WWP2, BRCA1, TRAM1, HDAC6, DAGLB, TBC1D9, OPA1, KPNB1, DPY19L2P2, H4C15,
EIF3I, ACOX1, POLA2, ITFG2, ANP32E, HEATR5A, ARHGDIB, BANP, PIK3CD, SHC3, GLB1, MARK3, PPHLN1, SF1, PTGES3, NDUFS6, ADGRV1, ZFC3H1, DNAJC16, DDR1, BACH1, CEP72, PLEKHM1, UTRN, MOCOS,
SEC24B, TECPR2, BIRC2, ST6GALNAC3, SPG21, TERF2, KDM6A, TLCD4, CTH, IFNLR1, PPP1R13L, RPL27A, PINLYP, TRAPPC8, POLR2J3, UTP18, MIX23, MYO1G, CARM1, ERBB2, ROCK2, MAST4, HNRNPM, GRHL1, SDC4,
NCAPG, PKNOX1, KCNK2, DDX17, NDE1, PNKP, ZMYM1, TIMM23, SLC25A43, SLC9D1, TTLL13, TMEM63A, RBM6, TMSB4X, DAPK1, POLQ, TM7SF3, CRCP, SWT1, ATP2C1, MBNL1, SAMD4A, PRDX3, RNF170, LSM14A,
FARS2, CBFB, RSBN1L, FANCA, ADSL, ITGAM, RALGPS1, LRCH3, DNAJC3, TMTC1, SEC24A, DNAJA1, PTPRK, TANC2, OMA1, PHTF1, SLC33A1, FDXR, SIK3, ABHD2, STX1A, SNAPC4, RAB5C, TNRC6B, SLC38A1,
ARHGAP32, ARHGEF28, SMURF1, SMARCC1, CNIH4, ARMC2, CAPN10, LRRC37A2, TDP1, GARIN1A, MAN2B2, PPM1A, XRCC5, IDS, PRKCE, GAPDH, PDE1C, EPB41L4A, HELQ, PHGDH, PPP1R12B, GTF2I, PFKL, ADCY9, AGPAT4,
GNB1L, PTK7, PPP1R13B, SSBP2, RPL36, MTMR1, RPS6KB1, WDR27, ZDHHC5, NUP107, DYNC1LI2, KEAP1, ANKRD42, DPP3, DAB2, DLGAP4, JADE1, DUSP16, BAZ1A, UBE2W, PRUNE2, FIBP, GFM1, NUP214, EDEM2,
ATF7IP, PER2, BRCC3, HNRNPC, CTDSPL2, KMT2A, ASAP2, GPATCH2L, NIPSNAP3A, RBMS2, FAN1, IMP4, ERBB3, AKAP10, BOLA2, TADA2A, NCOA2, LZIC, POM121B, RAD23B, HNRNPCL1, ANKS1B, STRBP, PCCB, ITGAL,
CHD9, SNX25, ROR2, FNDC3B, IFT172, SYK, ZNF646, PRRC2A, HMGN2, TRIML2, SLAIN1, PWP2, ABCA3, ERCC6L2, PABPN1, TYW1B, UBR5, SIPA1L3, TAOK1, CTNNB1, METTL15P1, PIP4K2A, NEO1, MASTL, PKDCC,
UNC45A, SLC25A36, GOLPH3, GAPVD1, PPP4R1, NMRAL1, GPR107, ZMIZ1, ENOX2, CYP24A1, DNMT3A, RHOT1, TRAP1, MLF2, BLTP2, EVA1C, KIFAP3, GPN1, CRIM1, TNKS, PARP4, VGLL4, RPL34, XRN2, HSPA4,
PRDX6, PIP5K1C, TSLIG3A, DYM, NFATC3, GCA, LDHB, ZBTB44, CRACD, MPP1, LRRC37B, CWF19L1, TJP1, IGDCC4, ERI3, BCAP31, GPBP1L1, MAP3K2, GASK1A, KCNQ5, CYP51A1, HSF2BP, DCTN4, MID1, RALBP1,
HNRNPH3, FAR2, PTGR1, ZFAND6, ITGB6, PDCD6IP, RPN1, PYHIN1, MIA3, CHAF1A, URI1, HACE1, TOP3B, MTR, PRKCSH, NARS1, RNF213, HNRNPH1, ARF4, LRP4, CELF1, RANBP17, NAXD, NOX4, RASSF8,
C2CD2, SPOCK1, MRC2, LARP4, LNPEP, PDIA3, TMEM120B, B4GALT6, MAGI1, SHANK2, CCND1, TMEM39A, YBX3, FLVCR1, TC2N, SIAE, SUZ12, TMEM245, FBXO34, PRDM11, MLLT1, PLPBP, TULP2, EEIG1, QRICH1,
SHROOM3, UHRF2, GNG5, CDK17, MBOAT2, NR3C2, RBBP7, H2AC7, ADPGK, FBXL4, CAPRIN1, TLK2, VPS13D, NES, RGS3, LIMK1, TBPL1, ZKSCAN1, H4C11, RAD54L2, ZNF670, KIF3B, ATAD2, CNN1, ARHGEF18,
PHLPP2, RPS3, NHSL1, KIF7, QTMAN, PI4KA, TRAPPC6B, ADGRA3, MTMR3, MAPK6, QSOX1, LATS2, ATXN10, STAM, SEPTIN9, FANCL, HP1BP3, SPI1, FAM53B, TTC8, SUMF1, FBL, ATF7IP2, KIAA0232, ZFPM2,
EBF3, TRIO, ITGAX, TBCD, CLASP1, CDC42BPB, ICE2, TPTE, PCMT1, SANBR, NSUN2, PRUNE1, ATP5F1C, MACF1, RAB11FIP1, AS3MT, ADK, ATRX, ABR, DHCR24, SMC5, SMN1, PLCE1, ANXA2P2, SOX13,
BOLA2B, MCCC2, CRPPA, ST6GAL2, REEP3, TRPM7, GLS, LCOR, RUNX2, RACK1, RBM22, USP22, TNPO1, DDAH1, PCNX4, TLR1, METTL17, PTK2, AMD1, BICC1, STK11, DDX10, SLC25A26, TBC1D22A, BLNK,
EVC2, RAN, SSBP3, SCNN1A, RPS16, FRAS1, CLIP2, SLC9A1, PAPSS1, TFRC, KLHL8, SRBD1, IL20RB, KPNA1, SMARCD1, CYTH1, PPP6R3, SRSF4, CNN3, GRN, TBC1D23, SAMHD1, DHX8, CARHSP1, GTPBP3,
ZYG11B, ANKLE2, ACTG2, UGGT2, RASA1, CENPI, PRPSAP2, RAB23, TGFBR3, RASAL2, PPP1R16B, ARMH3, RUNX1T1, SLC12A7, CFL1, TTC1, ZMYM4, MARCHF6, LMO7, ZMYND11, RPL39, OAT, UBXN7, SDCCAG8, RHOG,
SLC29A2, GTF3C5, PPARGC1B, H1-5, PRDM5, VPS35L, NTRK1, TAF6L, GTF2IRD2, TMEM71, NIPSNAP3B, POM121C, FBN2, EHBP1, CBS, MEIS3P1, ACSS1, TRAPPC9, GPHN, ANKRD27, PEDS1-UBE2V1, CSE1L, ATM, DYRK1A, H4C13,
CCND2, FASN, VPS53, UBAP2, FLNA, DLG1, KIF3A, BRWD3, KRT19, ARHGEF10L, SMC1A, UBE2G1, RAB3GAP2, METTL3, MYO6, TSLIG1, BRD9, NT5C3B, LPAR3, TM2D3, SLC8A1, RPS5, COP1, PATL2, G6PC3,
CSRP1, PHF2, LDB2, TOM1L2, PAK1, IKZF2, SPRR1B, SMG1, GSDMD, LDB1, SCMH1, SEMA5A, FAM114A2, VPS18, RPL23A, ANXA4, ARHGAP23, CUL4A, TRAPPC4, KLHDC1, RALY, ESCO1, FHOD3, CCNB1, CYRIB,
ALMS1, RFXANK, H4C12, TET1, DMAC2, BRF2, FARP2, VAT1L, CCDC124, ANKFY1, METTL8, HNRNPCL2, PDAP1, SERINC5, TMX4, PHF14, ASPH, NEDD4L, DYSF, AGPAT5, BRCA2, EEF2, GATAD2A, TMC6, ABCC4,
DIAPH1, NCOR1, CCDC148, THOP1, GNL3, CCSER2, RNPEP, NSD1, DKC1, ZNF841, SLC37A3, ZNF836, ANKMY2, PRKDC, SEMA6A, ACER2, KCNH1, EXOSC4, EWSR1, DAP3, ARAP1, ACSL3, ABCC1, NUP155, P2RX1,
TBC1D14, CAMSAP1, KLHL24, RAC1, ICA1, NFASC, PACS1, STK32C, TIPIN, MAML3, WDR20, DDI2, JAK2, ZNF358, GRHL2, XKRX, CORO1C, UBA1, INTS1, RERE, HDAC11, CANX, ANAPC7, TPRN, CCZ1,
FAF1, TRIM25, SCN8A, MAST2, KDM1B, AHI1, GALNT17, PTBP3, SIPA1L1, NBEA, ANKRD44, TARBP1, ZP3, RBM27, RIPOR1, SHKBP1, CMPK1, SUPT5H, PRKY, FBXL2, PAN3, CDC27, SLF2, EXOC6, MINK1,
ARHGEF12, OSBPL5, CACNG7, PTPRG, LYPD6, PABPC1, UROS, DPY19L2, RAB3IP, QDPR, SAV1, MFSD12, LPAR1, AP1S1, TFCP2, OGG1, ATP2A1, MYO9A, SNURF, LMAN2L, HYCC1, BCAR3, LCMT1, PCCA, SCAMP4,
PUM1, METTL5, CDCA5, TAF15, ALDH1A2, SNX5, ST3GAL3, KBTBD2, ACTN4, SLC1A4, TCN2, GCN1, CTNNA1, RBPMS2, GLRX3, SMAD6, GART, UBASH3B, RPH3AL, EGFL7, DIP2C, GFPT1, ZNF280D, KLF13, PRR11,
PHEX, MAPKAPK5, NLK, SMARCA2, PITPNA, SFXN1, NVL, DPY19L2P1, ZMYM2, IFFO1, CCDC134, CSGALNACT1, BCKDHA, FLVCR2, STK40, DMXL2, LITAF, KIF5B, CFAP251, R3HCC1L, VAPA, ADAMTSL5, STIL, BNC2, SOS2,
SHOC1, ERBIN, RPA1, PDK3, ACTB, CHD1L, AKT2, MEIOB, TRUB2, ECPAS, ADGRL2, TPTE2, KMT2C, RIN2, LYST, MICAL2, TMEM131L, SCAF8, ALDH1L1, PRSS12, ZNF267, SSH2, STAT3, PRKCA, RUNX1,
GSTP1, ACACA, EPS15L1, TNPO2, EARS2, MLLT3, RNF111, DHRS3, MYO10, NHS, MLH3, ATXN7, LIFR, MAPK9, ATP6V0B, EIF1, HIBADH, TPTEP2-CSNK1E, ARPC1B, HEATR5B, CCT3, ANK1, RPN2, SUPV3L1, LRP5,
TMEM39B, NSD2, TOX2, PHF20, EML5, EIF4G3, KDM4A, LARP1B, RCL1, DHX33, NUDT4, AACS, DTNA, COX10, KLHL7, AGO3, CEP78, DLST, PTPRM, SDHAF2, ACSS2, AP4B1, ANXA2, SYT15B, PRKRIP1,
RMND5A, MYH9, KIAA0319, THOC1, TASP1, PDIA4, NR6A1, UCHL3, PKM, CAP1, H4C14, SOX5, H1-3, FRYL, ZNF236, ZNF787, MAP4, L3MBTL2, SUCLG2, SMG6, CHSY1, TRIQK, UBA2, BTBD7, ACAP2,
SMG5, PDIA5, PDXK, SAE1, RPL7A, BBS9, CAPG, TUBGCP4, AKT3, MEMO1, AP1B1, DUS2, TYW1, CFAP70, CREBL2, KAT2A, PRXL2B, GSK3B, CTIF, CAMK2D, RTN4IP1, PSMD5, TULP4, IP6K2, LIN52,
TYMS, MAPKAPK2, USP6NL, LMF2, MTPAP, ZDHHC3, KDM4B, IQCK, MCCC1, FNTA, PPP6R1, COQ4, MND1, SEC24D, COG6, NAA38, ACTR2, ASPHD1, DHDDS, OSBPL10, SH3D19, CCDC47, H4C9, PTPRF, ENO1,
ABCA5, XXYLT1, ARL6IP4, NCEH1, SLC44A2, ACTR3, SLC25A15, CHST15, FBXW8, ZC3H4, CNPY3, RASSF2, ARF3, CNTLN, SPRED1, RPL5, TLE1, ATP5F1A, CCNY, LNX2, FARP1, URB2, GEMIN5, RALGAPA1, RBM5,
LHPP, SCFD1, TMEM181, UTP4, USP9Y, CCT6A, MAP3K1, GPC1, SEC22A, TMEM165, EXOSC10, VPS72, USP1, MEIS3P2, TSPO, ASAP1, CDC42BPA, DGCR8, GNB1, CRY1, IMMP1L, CLK3, CLEC16A, IFNGR2, DEPDC5,
SNX1, SORBS1, PINK1, EPHA3, COBLL1, NFIC, ATP5MC1, NUP42, AFF4, GPATCH1, CDC7, NECTIN3, RPLP0P6, TENM4, NPLOC4, LRRC37A3, LARGE1, CDH13, COL5A1, SLC49A4, DUSP22, FAM120A, BAIAP2L1, PDE10A, FAM171B,
DCLK2, POLD1, SCAP, LDLR, HDAC3, TTC27, CD44, ATP11C, ERCC6, IST1, SATB2, SLC19A1, VLDLR, PLEKHA2, RBMS3, MINAR1, GPHRA, GON4L, APOOL, TTLL5, DNHD1, OSBPL2, MYO9B, PNPLA3, MTUS1,
VAT1, STIM1, DCAF8, PDE5A, EML2, OGA, TUSC3, PPP4R3A, SMO, SERPINE2, ABHD6, PGAM5, SAMD11, CXXC5, CAPZA1, DISC1, NOLC1, NEK6, ATP6V1A, SMN2, LPXN, PRKD1, MYOCD, TPGS2, KIAA1549L,
CALR, NUSAP1, CERS6, FANCB, CLK1, INCENP, CSF2RB, FLI1, RRP15, EXT2, ATP6V1C1, PCNX2, FBXL13, LPP, NDUFA10, AEBP2, MET, PALM2AKAP2, DHX9, CDK7, PFKP, SPIRE1, AGAP1, FAM107B, EEA1,
H4C8, SNX6, TBCEL, ARID1B, NDUFB2, SNX29P2, ADARB1, CLSTN3, FLOT1, TPST2, ETFA, PLEC, CNOT6L, PREX1, LRIG2, PALD1, UCP2, PTPN13, VIRMA, EML4, HOOK2, ATP13A1, NFAT5, LGALS1, GLG1,
SETD2, THADA, YIF1A, MSI2, PRPSAP1, UCK2, GDI2, CIZ1, RAB35, PRKX, EMC1, RPLP0, HIPK2, EAF2, RNF10, DNMT1, SNX29, WDR37, PCED1B, NBAS, PRELID3A, SYNDIG1, METTL15, PDCD10, RPS20,
MSH6, TIAM1, CLIP1, RANBP2, TNK2, HERC1, H4C6, YY1AP1, SCLT1, SNX4, GRWD1, KRT5, PRR12, EIF4A1, IBTK, DOCK1, OPHN1, MCTP2, UGP2, RANBP10, TIMM23B, NR1D2, PPARG, HDAC5, GNA14,
DTNB, HYDIN, CORO2B, NID1, MAST3, SUSD6, HAUS6, ITPKC, CYP20A1, LTBP2, ZNF710, LEPROTL1, H4C2, LHFPL2, KLF6, RPLP2, AAGAB, CRACR2B, AHCTF1, DRG1, HAPSTR1, ERGIC1, ATP1A3, FABP6, SRGAP2,
UBE2D2, TAMM41, ZBTB16, NPRL3, BRF1, THEMIS2, ZNF451, HECW2, SYT15, CNOT2, SHROOM2, DAZAP1, DNMBP, KCMF1, DGKD, JUP, CYC1, ABL1
